increased glutamate-ammonia ligase activity during cellular response to iron ion starvation
Schizosaccharomyces pombe, PomBase single-locus phenotype annotations

A molecular function phenotype in which the observed rate of glutamate-ammonia ligase activity is increased during a cellular response to iron ion starvation.

Identifier: FYPO:0005733
Synonyms: increased glutamate-ammonia ligase activity during iron ion starvation; increased glutamine synthetase activity during cellular response to iron ion starvation; increased glutamylhydroxamic synthetase activity during cellular response to iron ion starvation; increased GS activity during cellular response to iron ion starvation
Parent terms: is a increased glutamate-ammonia ligase activity

Genes whose perturbation gives this phenotype (1):
- php4 (CCAAT-binding factor complex repressor Php4): php4delta (deletion, Enzyme assay data) PMID:20435771
